GO term: melibiose catabolic process
Species: Schizosaccharomyces pombe
Database: Gene Ontology annotations
Description: The chemical reactions and pathways resulting in the breakdown of melibiose, the disaccharide 6-O-alpha-D-galactopyranosyl-D-glucose.
Identifier: GO:0005995
Synonyms: melibiose breakdown; melibiose catabolism; melibiose degradation
Parent terms: is a disaccharide catabolic process
Aspect: biological process
Evidence codes: IC inferred by curator

Genes annotated directly (1):
- mel1 (melibiase): involved in, IC PMID:15580593
